COPE
Homo sapiens, miEAA, NPInter precursor

microRNAs (3):
hsa-mir-1301, hsa-mir-196a-2, hsa-mir-98
